Transcription factor: WRKY18 (AT4G31800) (part 5 of 5)
Species: Arabidopsis thaliana
Database: AGRIS AtRegNet

DAP-seq targets, PMID 27203113, continued:
ERF5, ERF53, ERF6, ERF71, ERF8, ERF9, ERG28, ERH3, ERL2, ERO1, ERO2, ERS, ERS1, ERS2, ESC, ESE1, ESE2, ESE3, ESK1, ESP, ESP3, ESP4, ESR1, ETC1, ETG1,
ETL1, ETO1, ETP1, ETP2, ETR2, EULS3, EX1, EX2, EXL4, EXL6, EXL7, EXLA3, EXO70A1, EXO70A3, EXO70B1, EXO70B2, EXO70C2, EXO70D2, EXO70E1, EXO70E2, EXO70F1, EXO70G1, EXO70H1, EXO70H2, EXO70H4,
EXO70H5, EXO70H7, EXPA1, EXPA10, EXPA14, EXPA15, EXPA21, EXPA23, EXPA4, EXPA6, EXPA9, EXPB1, EXPB2, EXPB3, EXPB4, EXT-like, EXT13, EXT3, EXT4, F8H, FAB1A, FAB1B, FAB1D, FAC1, FACE2,
FACT, FAD5, FAD6, FAF1, FAF2, FAF3, FAF4, FAH1, FAMT, FANCM, FAR1, FAS1, FAS2, FASS, FaTA, FBA1, FBA4, FBA6, FBA7, FBD1, FBH1, FBH2, FBH3, FBH4, FBP7,
FBR12, FBS2, FBW2, FC1, FC2, FCLY, FD1, FD3, FdC1, FDM1, FDM3, FDM4, FDM5, FEI1, FER, FER3, FER4, FEY, FH19, FH3, FH4, Fh5, FH8, FHY1, FHY3,
FIM1, FIO1, FIP1[V], FIP2, FIP37, FKBP15-1, FKBP15-2, FKD1, FKF1, FLA1, FLA13, FLA15, FLA17, FLA18, FLA3, FLA5, FLA7, FLA8, FLA9, FLDH, FLK, FLN1, FLOT1, FLP, FLR1,
FLS3, FLS4, FMA, FMN/FHY, FMO, FMO GS-OX1, FMO GS-OX3, FMO GS-OX4, FMO GS-OX5, FMO1, FNR1, FOA1, FOLT1, FP3, FPS1, FPS2, FQR1, FRA1, FRK1, FRO1, FRO2, FRO3, FRO5, FRO8, FRS1,
FRS2, FRS3, FRS4, FRS7, FRU, FRUCT5, FT, FTA, FTIP1, FTSH1, ftsh3, FTSH6, ftsh7, FTSH8, FTSZ2-2, FUM1, FUR1, FUS12, FUS3, FUS6, FUS9, FUT10, FUT12, FUT4, FUT5,
FUT6, FUT8, FWA, FY, FYPP1, FZL, G-TMT, G18E, G18F, G2484-1, G3Pp3, G6PD2, G6PD6, GA2, GA20OX2, GA20OX3, GA20OX5, GA2OX2, GA2OX4, GA2OX5, GA2OX6, GA2OX7, GA3, GAD, GAD2,
GAD4, GAD5, GAE1, GAE3, GAE6, GAI, GalAK, GALK, GAMMA CA2, GAMMA CAL1, GAMMA-TIP, GAMT1, GAPA-2, GAPB, GAPC1, GAPCP-2, GASA1, GASA4, GASA5, GATA1, GATA10, GATA12, GATA13, GATA14, GATA15,
GATA16, GATA27, GATA3, GATA4, GATA5, GATA6, GATA9, GATL10, GATL2, GATL3, GATL4, GATL5, GAUT10, GAUT11, GAUT14, GAUT4, GAUT6, GBF1, GBF3, GC1, GC6, GCP1, GCP2, GCP4, GCR1,
GCT, GDC1, GDH1, GDI, GDI1, GDI2, GDPD2, GDPD3, GDU3, GDU5, GEA6, GER1, GER2, GEX1, GEX2, GF14 PHI, GFA2, GFAT, GG1, GGH2, GGP1, GGPS4, GGPS6, GGT1, GH3.17,
GH3.3, GH9A1, GH9A3, GH9A4, GH9B1, GH9B10, GH9B16, GH9B17, GH9B6, GH9B8, GH9C2, GH9C3, GHR1, GI, GID1B, GID1C, GIL1, GIS, GK-1, GL2, GL3, GLA1, GLB1, GLB3, GLCAK,
GLDH, GLIP2, GLIP3, GLIP4, GLIP5, GLK2, GLL22, GLN1;5, GLOX1, GLP5, GLP6, GLP8, GLR1.3, GLR2, GLR2.2, GLR2.3, GLR2.4, GLR2.5, GLR2.6, GLR2.7, GLR2.8, GLR2.9, GLR3.3, GLR5, GLTP3,
GLU1, GLU2, GLUR2, GLX2-5, GLY3, GLYR2, GMI1, GMII, GNC, GNL1, GolS1, GolS2, GolS3, GolS4, GolS6, GOS12, GOX1, GOX3, GPAT1, GPAT5, GPAT6, GPAT9, GPCR, GPK1, GPP1,
GPRI1, GPT, GPX1, GPX3, GPX4, GPX5, GPX8, GR-RBP3, GR-RBP5, GR1, GRF1, GRF10, GRF2, GRF3, GRF4, GRF5, GRF6, GRF7, GRF8, GRH1, GRI, GRIK2, GRL, GRP17, GRP19,
GRP2, GRP23, GRP2B, GRP3S, GRP5, GRX4, GRX480, GRXC2, GRXS13, GRXS17, GS1, GS2, GSA1, GSA2, GSH2, GSK1, GSL04, GSL05, GSL09, GSL11, GSL12, GSO1, GSO2, GSR 1, GSR2,
GSTF2, GSTF3, GSTF5, GSTF6, GSTF7, GSTF9, GSTL3, GSTT1, GSTT3, GSTU10, GSTU11, GSTU13, GSTU15, GSTU18, GSTU26, GSTU27, GSTU28, GSTU3, GSTU6, GSTU8, GSTU9, GSTZ1, GT13, GT18, GT2,
GT72B1, GTA2, GTB1, GTE2, GTE7, GTE8, GTF2H2, GTG1, GTG2, GTL1, GTR2, GulLO2, GulLO3, GulLO7, GUN5, GUS1, GUT1, GUT15, GUT2, GXM3, GXMT1, GYRB1, GYRB2, HA1, HA11,
HA2, HA3, HA4, HA5, HA6, HA7, HA9, HAB2, HAC12, HAC2, HAC4, HAE, HAI1, HAI2, HAM1, HAM2, HAM3, HAOX1, HAP13, HAP6, HAP8, HAT14, HAT2, HAT22, HAT3,
HB-1, HB-12, HB-2, HB-3, HB-8, HB1, HB16, HB17, HB18, HB21, HB24, HB25, HB26, HB30, HB31, HB34, HB4, HB5, HB6, HBP1, HBP5, HBT, HCA2, HCC1, HCC2,
HCD1, HCEF1, HCF107, HCF136, HCF152, HCF164, HCF243, HCF244, HCS2, HD2C, HDA18, HDA6, HDA9, HDG1, HDG12, HDG4, HDH, HDK, HEB2, HEMA1, HEMA2, HEMA3, hemb2, HEMC, HEME1,
HEME2, hemf2, HEMG2, HEN2, HERK1, HESO1, HEXO2, HEXO3, HGO, HHP1, HHP2, HHP3, HINT 2, HIP1, HIPL2, HIPP20, HIPP21, HIPP25, HIR2, HIRA, HIT3, HK2, HK5, HKL3, HKT1,
HL, HLECRK, HMA2, HMA3, HMA4, HMA5, HMG2, HMGA, HMGB2, HMGB3, HMGB4, HMGB5, HMGS, HMT-1, HMT2, HO2, HO4, HOG1, Hop1, HOS1, HOS15, HOS3-1, HPT1, HR2, HR3,
HR4, HRB1, Hrd1A, Hrd1B, HRS1, HS1, HSBP, HSF A4A, HSFA1D, HSFA3, HSFA6B, HSFA9, HSFB2A, HSFB3, HSI2, HSK, HSL1, HSL2, HSP101, HSP17.4, HSP18.2, HSP23.6-MITO, HSP60, HSP70, Hsp70-2,
Hsp70b, Hsp89.1, HSP90.1, HSP93-III, HST, HTA11, HTB9, HTH, HUB2, HVA22A, HVA22C, HVA22D, HVA22F, HVA22J, HWI1, HWS, HXK2, HXK3, HY2, HY5, HYD1, HYH, HYR1, IAA1, IAA10,
IAA11, IAA13, IAA14, IAA18, IAA2, IAA28, IAA33, IAA34, IAA7, IAA8, IAA9, IAGLU, IAMT1, IAR1, IBH1, IBR1, IBR3, IBR5, IBS1, ICE1, ICK5, ICL, ICU2, IDA, IDD12,
IDD14, IDD2, IDD5, IDH-IV, IDH1, IDL1, IDL2, IDL3, IDL5, IGMT1, IGMT2, IGMT4, IGMT5, IIL1, IKU2, ILA, ILL2, ILL3, ILL5, ILL6, ILP1, ILR1, ILR2, ILR3, IMD2,
IMK2, IMPA-1, IMPA-7, INT1, INT2, INT4, INV-E, IOS1, iPGAM1, iPGAM2, IPMI1, IPP2, IPT1, IPT5, IPT7, IPT8, IQD1, iqd15, IQD18, IQD19, iqd2, iqd21, IQD22, IQD24, IQD25,
IQD26, IQD27, IQD29, iqd32, IQD5, IQD6, IRE, IREG3, IRT1, IRT2, IRX1, IRX12, IRX14, IRX14-L, IRX15-L, ISPD, ISU1, ISU3, ITPK1, IWS1, J3, J8, JAC1, JAL31, JAL34,
JAR1, JASON, JAX1, JAZ10, JAZ12, JAZ3, JAZ4, JAZ6, JKD, JMJD5, JOSL, JP630, JR1, JRG21, KAC1, KAC2, KAN, KAN2, KAN3, KAS III, KAT3, KCO5, KCR1, KCR2, KCS1,
KCS11, KCS12, KCS15, KCS18, KCS21, KCS3, KCS4, KCS6, KCS7, KCS8, KDR, KDTA, KEA1, KEA2, KEA4, KEA6, KEG, KEU, KICP-02, Kin3, KINESIN-12B, KING1, KIPK, KLCR3, KMS1,
KMS2, KNAT2, KNAT5, KNATM, KP1, KPL, KRP6, KT1, KT2/3, KTF1, KTI1, KU70, KU80, KUF1, KUP5, KUP6, KUP7, La1, LAC10, LAC11, LAC12, LAC14, LAC16, LAC17, LAC2,
LAC3, LAC5, LAC6, LAC8, LACS1, LACS2, LACS3, LACS4, LACS9, LAF3, LAP3, LAP5, LAP6, LARP1a, LARP6a, LAS, LAZ1, LAZ5, LBD1, LBD11, LBD14, LBD15, LBD19, LBD20, LBD21,
LBD22, LBD24, LBD25, LBD26, LBD31, LBD35, LBD4, LBD40, LBD41, LBD9, LBO1, LCB1, LCR, LCR12, LCR15, LCR16, LCR17, LCR29, LCR36, LCR39, LCR43, LCR44, LCR46, LCR48, LCR49,
LCR5, LCR6, LCR60, LCR61, LCR62, LCR63, LCR67, LCR71, LCR76, LCR82, LCR83, LCR84, LCV2, LDA, LDL2, LDOX, LEA14, LEA7, LEC1, LECRKA4.1, LECRKA4.3, LEJ2, LEW1, LEW3, LFY,
LGT8, LGT9, LHCA1, LHCA2, LHCA4, LHCB3, LHCB4.1, LHCB4.2, LHT1, LHT2, LHT7, LHY, LIG1, LIG6, LIL3:1, LINC1, LINC4, LIS, LNG1, LNO1, LOB, LOG1, LOG3, LOG4, LOG5,
LOG6, LOG8, LOH1, LOJ, LOL1, LOL2, LON1, LON2, LON3, LOS1, LOS4, LOV1, LOX1, LOX2, LOX3, LOX4, LOX5, LOX6, LPA1, LPA2, LPAT2, LPD1, LPLAT1, LPPepsilon1, LPPepsilon2,
LPR1, LPR2, LpxD1, LRB3, LRL2, LRR XI-23, LRS1, LRX3, LSF1, LSH1, LSH10, LSH2, LSH4, LSH5, LSM1B, LSM6A, LSM6B, LSMT-L, LSU2, LSU4, LTA2, LTA3, LTI65, LTI78, LTL1,
LTP, LTP12, LTPG1, LUH, LUL3, LUL4, LUP1, LURP1, LUT2, LYK4, LYK5, LYM1, LYM2, LZF1, MAB1, MAC3B, MAC5A, MAF1, MAF5, MAG1, MAG2, MAKR1, MAKR2, MAKR3, MAKR5,
MAKR6, MAM1, MAMI, MAN1, MAN2, MAP18, MAP1A, MAP1B, MAP2A, MAP3KA, MAP65-1, MAP65-2, MAP65-5, MAP65-8, MAP70-2, MAP70-3, MAP70-4, MAPKKK13, MAPKKK14, MAPKKK15, MAPKKK16, MAPKKK17, MAPKKK18, MAPKKK20, MAPKKK5,
MAPKKK9, MAPR3, MAT3, MAX2, MBAC1, MBD11, MBD4, MBD9, MBF1C, MBR2, MC1, MC2, MC3, MC5, MC7, MC8, MC9, MCA1, MCA2, MCCB, MCD1, MCM10, MCM2, MCM3, MCM5,
MCM8, MCM9, MCT1, MDA1, MDAR6, MED10A, MED21, MED6, MED8, MEE11, MEE16, MEE18, MEE21, MEE22, MEE23, MEE25, MEE26, MEE3, MEE32, MEE34, MEE38, MEE39, MEE4, MEE40, MEE49,
MEE5, MEE50, MEE55, MEE56, MEE57, MEE62, MEF14, MEF29, MEF7, MEF8, MEF8S, MEI1, MEK1, MEKK3, MEMB11, MES1, MES13, MES14, MES15, MES18, MES4, MES6, MET1, MET18, Mfl1,
MFP1, MFP2, MGH3, MGP, MGP2, MGP3, MGT10, MGT5, MGT7, MIA40, MIF1, MIF3, MIM, MIND, MIOX2, MIOX4, MIPS1, MIPS3, MIR156c, MIR156d, MIR156f, MIR157a, MIR157b, MIR157c, MIR157d,
MIR159a, MIR159c, MIR160a, MIR164b, MIR165a, MIR166a, MIR166b, MIR166d, MIR166e, MIR166g, MIR167b, MIR168a, MIR168b, MIR169a, MIR169h, MIR169i, MIR169n, MIR172c, MIR172e, MIR173, MIR2111a, MIR2111b, MIR319a, MIR390a, MIR391,
MIR394b, MIR395a, MIR395c, MIR397a, MIR399c, MIR403, MIR413, MIR416, MIR419, MIR447b, MIR472, MIR776, MIR777, MIR778, MIR780, MIR822, MIR827, MIR828, MIR829, MIR838, MIR839, MIR840, MIR842, MIR845a, MIR851,
MIR852, MIR858a, MIR863, MIR864, MIR868, MIRO1, MIRO3, MIS12, MK, MKK2, MKK4, MKK5, MKK6, MKK7, MKK8, MKP1, MKS1, ML4, ML5, MLH1, MLO1, MLO10, MLO12, MLO14, MLO15,
MLO2, MLO3, MLO4, MLO6, MLP328, MMD1, MMP, MMT, MMZ3, MNS1, MNS3, MO1, MOB1-like, MOL1, MOM, MOR1, MORF1, MORF4, MORF6, MOS1, MOS11, MOS14, MOS7, MOT1, MP,
MPB2C, MPK10, MPK11, MPK12, MPK15, MPK17, MPK18, MPK19, MPK2, MPK20, MPK3, MPK4, MPK5, MPK6, MPK9, MPPBETA, MRE11, MRH1, MRH2, MRLK, MRN1, MRPL11, MS2, MS5, MSBP1,
mSFC1, MSH1, MSH2, MSH3, MSH4, MSH5, MSH7, MSI2, MSL5, MSL6, MSL9, MSR1, MSR2, MSRA5, MSRB2, MSRB7, MSRB8, MSRB9, MSS1, MT1B, MTHFR1, MTHFR2, mtHsc70-1, MTHSC70-2, MTK,
MTM1, MTM2, MTO1, MTPA1, MTPA2, MUB1, MUB2, MUG1, MUG3, MUG7, MUM2, MUM4, MUR1, MUR3, MUR4, MUS81, MVD1, MVP1, MYA1, MYA2, MYB1, MYB10, MYB107, MYB108, MYB109,
MYB11, MYB111, MYB113, MYB116, MYB117, MYB118, MYB119, MYB12, MYB120, MYB122, MYB15, MYB16, MYB17, MYB19, MYB2, MYB20, MYB21, MYB23, MYB28, MYB29, MYB30, MYB305, MYB31, MYB33, MYB34,
MYB36, MYB3R-5, MYB4, MYB40, MYB41, MYB42, MYB43, MYB45, MYB46, MYB47, MYB49, MYB4R1, MYB50, MYB51, MYB55, MYB57, MYB58, MYB61, MYB62, MYB65, MYB66, MYB67, MYB68, MYB69, MYB7,
MYB70, MYB74, MYB76, MYB77, MYB79, MYB81, MYB82, MYB84, MYB85, MYB86, MYB87, MYB9, MYB92, MYB93, MYB95, MYB96, MYB98, MYB99, MYBL2, MYBR1, MYC2, MYC3, MYC4, NAC001, NAC006,
NAC011, NAC014, NAC016, NAC017, NAC019, NAC020, NAC025, NAC032, NAC036, NAC038, NAC042, NAC044, NAC046, NAC052, NAC057, NAC061, NAC062, NAC066, NAC074, NAC075, NAC077, NAC082, NAC085, NAC086, NAC090,
NAC094, NAC095, NAC099, NAC1, NAC101, NAC102, NAC103, NAC105, NAC13, NAC2, NAC6, NACA2, NAD-ME1, NADK1, NADK2, NADP-ME4, NAF1, NAGK, NAGS1, NAI1, NAK, NAKR1, NAKR2, NAKR3, NANA,
NAP12, NAP1;3, NAP1;4, NAP5, NAP57, NAPRT2, NAR1, NAS1, NAS4, NAT12, NAT7, NAXT1, NBR1, NCED2, NCED3, NCED4, NCED5, NCED6, NCED9, NCS1, NDA1, NDA2, NDB1, NDB2, NDB3,
NDB4, NdhM, NdhU, NDL1, NDL2, NDP1, NDPK1, NDPK2, NDR1, NDT1, NDT2, NEDD1, NEK2, NEK5, Nek7, NERD, NET1B, NET1D, NET2B, NET2D, NET3A, NET4A, NET4B, NF-YA1, NF-YA10,
NF-YA3, NF-YA4, NF-YA5, NF-YA6, NF-YA7, NF-YA8, NF-YB1, NF-YB10, NF-YB5, NF-YB6, NF-YB7, NF-YC1, NF-YC11, NF-YC12, NF-YC6, NFD1, NFD6, NFS1, NFU2, NFXL1, NGA1, NGA3, NGA4, NHL12, NHL2,
NHL25, NHL3, NHL8, NHX5, NHX6, NHX8, NIA1, NIA2, NiaP, NIG, NIMIN-3, NIMIN1, NIP1;2, NIP2;1, NIP3;1, NIP4;2, NIP7;1, NIR1, NIT1, NIT2, NIT3, NLA, NLP7, NMT2, NodGS,
NOF1, NOGC1, NOP56, NOV, NP1, NP2, nPAP, NPC1, NPC2, NPC3, NPC4, NPC5, NPG1, NPGR1, NPH4, NPL41, NPR1, NPR3, NPR4, NPY3, NPY5, NQR, NRAMP1, NRAMP5, NRB4,
NRP1, NRP2, NRPA1, NRPA2, NRPB1, NRPB10, NRPB12, NRPB2, NRPB4, NRPB8A, NRPB8B, NRPB9B, NRPC1, NRPC2, NRPD1A, NRPD4, NRPD7, NRPE3B, NRPE5, NRPE7, NRT1.1, NRT1.6, NRT1.7, NRT1:2, NRT2.6,
NRT2.7, NRT2:1, NS1, NS2, NSI, NSL1, NSP3, NSP4, NST-K1, NTMC2T2.1, NTMC2T4, NTMC2T5.2, NTMC2T6.1, NTRA, NTRC, NTT1, NUA, NUB, NUB1, NUDT12, NUDT17, NUDT20, NUDT3, NUDT4, NUDT5,
NUDT6, NUDT8, NUDX13, NUDX15, NUDX19, NUDX23, NUDX25, NUDX26, NYC1, NYE1, OASA1, OASA2, OASB, OASC, OBE1, OBE2, OBF5, OBP2, OBP4, OCT1, OCT6, OEP6, OFP1, OFP10, OFP12,
OFP13, OFP15, OFP16, OFP18, OFP4, OFP5, OFP7, OFP8, OLEO2, OLEO3, OPCL1, OPR3, OPT1, OPT3, OPT4, OPT6, OPT7, OPT8, ORA47, ORA59, ORC1B, ORC2, ORC3, ORC5, ORP1C,
ORP1D, ORP2A, ORP3C, ORP4A, OSB3, OST1, OTP80, OTP84, OTP86, OTS2, OVA4, OVA5, OVA6, OVA9, OWL1, OXA1L, OXS2, OZF2, OZS1, P1R1, p24beta2, p24delta5, P4H2, P4H5, P5CS1,
P5CS2, PA2, PA200, PAB1, PAB2, PAB3, PAB7, PAB8, PAD3, PAE2, PAHX, PAKRP1, PAL1, PAL2, PAL4, PANC, PANK1, PANK2, PAO1, PAO2, PAO5, PAP1, PAP14, PAP16, PAP19,
PAP2, PAP21, PAP22, PAP24, PAP27, PAP28, PAP3, PAP5, PAP8, PAP85, PAP9, PAPP2C, PAPS2, PARG2, PARP2, PAS2, PAT1, PATL2, PBA1, PBCP, PBD2, PBG1, PBL1, PBP1, PBS1,
PBS2, PBS3, PC-MYB1, PCAP1, PCFS4, PCK2, PCME, PCNA2, PCR1, PCS2, PDAT, PDC3, PDCB5, PDE149, pde194, PDE312, PDE337, PDE340, PDF1.4, PDF2, PDF2.5, PDIL1-1, PDIL1-2, PDIL1-3, PDIL1-6,
PDIL2-2, PDIL5-1, PDIL5-2, PDIL5-3, PDIL5-4, PDK, PDK1, PDLP2, PDR2, pEARLI4, PEL3, PEN1, PEN2, PEN3, PEP7, PEPC1, PEPKR1, PEPKR2, PEPR1, PEPR2, PER1, PER4, PERK10, PERK11, PERK14,
PERK2, PERK3, PERK5, PERK6, PERK9, PES1, PES2, PEX11A, PEX11D, PEX6, PFA-DSP2, PFD3, PFI, PFK1, PFK3, PFS2, PFT1, PG2, PGA4, PGAZAT, PGIP1, PGIP2, PGL1, PGL34, PGLCT,
PGLP2, PGM, PGN, PGP1, PGP10, PGR3, PGR5-LIKE A, PGR7, PGSIP2, PGSIP4, PGSIP7, PH1, PHB, PHB2, PHB3, PHB4, PHI-1, PHO1, PHO2, PHOS34, Phox2, Phox3, Phox4, PHR1, PHR2,
PHS1, PHS2, PHT1;4, PHT1;6, PHT1;8, PHT1;9, PHT3;1, PHT3;2, PHT3;3, PHT4;1, PHT4;5, PHYA, PHYC, PHYE, PHYLLO, PI-4KBETA1, PI-4KBETA2, PI4K GAMMA 4, PI4K GAMMA 7, PID, PIE1, PIF3, PIF4, PIL5, PIL6,
PIN1, PIN6, PIN7, PIP, PIP5K1, PIP5K2, PIP5K3, PIP5K6, PIR121, PIRL2, PIRL3, PIRL8, PIS1, PIT1, PK3, PKL, PKP-BETA1, PKp3, PKR2, PLA-I{beta]2, PLA2A, PLAT3, PLC1, PLC5, PLC8,
PLC9, PLDALPHA1, PLDALPHA2, PLDBETA2, PLDDELTA, PLDEPSILON, PLDGAMMA1, PLDGAMMA2, PLDGAMMA3, PLDP1, PLL1, PLL2, PLL3, PLL4, PLL5, PLP1, PLP4, PLP9, PLT1, PM-ANT, PMAT1, PMAT2, PMD1, PMD2, PMDH2,
PME1, PME2, PME3, PME31, PME44, PME5, PME61, PMEAMT, PMEI2, PMEI5, PMEPCRA, PMEPCRF, PMH2, PMP22, PMR6, PMS1, PMSR2, PMT1, PMT5, PNP-A, PnsB5, PnsL1, PnsL4, POK1, POK2,
POLA2, POLD3, POLD4, Pol{lambda}, POM1, POP1, POR, POR C, PP2-A13, PP2-A14, PP2-A15, PP2-A2, PP2-A3, PP2-A4, PP2-A5, PP2-A6, PP2-A7, PP2-A8, PP2-B1, PP2-B13, PP2-B14, PP2-B5, PP2-B6, PP2C5, PP2C52,
PP5.2, PP7, PPa2, PPa3, PPa6, PPC1, PPC3, PPC4, PPD1, PPD6, PPDK, PPI2, pPLAIIIbeta, PPX2, PR1, PR5, PR5K, PRA1.A3, PRA1.B1, PRA1.B2, PRA1.B5, PRA1.B6, PRA1.F1, PRA1.G1, PRA1.G2,
PRAF1, PRD1, PRD3, PRE1, PRE5, PREP1, PREP2, PRF3, PRF4, PRH75, PRHA, PRK, PRK3, PRK5, PRK6, PRL, PRL1, PRMT10, PRMT11, PRMT6, PRMT7, PRN, PROPEP1, PROPEP2, PROPEP3,
PROPEP6, PRORP1, PRORP3, PROT1, PROT2, PRP39, PRP4, PRP40A, PRP40B, PRPL28, PRPL35, PRR1, PRR5, PRR7, PRS, PRS2, PRT1, PRT6, Prx37, PRXCA, PRXIIF, PRXR1, PS1, PS2, PSAD-1,
PSAD-2, PSAE-1, PSAL, PSAT1, PSB29, PSBO1, PSBQ-2, PSBR, PSBW, PSBX, PSD, PSD1, PSD2, PSD3, PSEUDOSRKA, PSF1, PSI-P, PSK1, PSK3, PSK4, PSK6, PSKR1, PSKR2, PSP, PSRP3/1,
PSRP6, PSY1, PSY1R, PTAC12, PTAC16, PTAC17, PTAC18, PTAC2, PTAC4, PTAC9, PTB1, PTB3, PTF1, PTI1-4, PTL, PTM, PTR1, PTR3, PTR4, PUB12, PUB14, PUB15, PUB18, PUB19, PUB22,
PUB23, PUB24, PUB25, PUB26, PUB29, PUB38, PUB39, PUB43, PUB54, PUB8, PUCHI, PUM10, PUM13, PUM14, PUM2, PUM20, PUM25, PUM3, PUM4, PUM6, PUM8, PUP1, PUP12, PUP14, PUP15,
PUP16, PUP18, PUP19, PUP7, PUP8, PUR ALPHA-1, PUR4, PUR5, PUX1, PUX2, PUX4, PXY, PYD1, PYD2, PYD4, PYK10, PYL10, PYL13, PYL2, PYL3, PYR4, PYRB, PYRD, QKY, QQT2,
QRT2, QS, QSOX1, QUA3, QWRF2, QWRF4, QWRF7, QWRF9, RA-5, RAB7B, RAB8C, RABA1b, RABA1c, RABA1d, RABA1e, RABA1f, RABA1i, RABA2c, RABA2D, RABA4a, RABA4B, RABA4E, RABA5d, RABB1a, RABB1C,
RABC2A, RABC2b, RABE1b, RABE1c, RABE1e, RABG3c, RABG3d, RABG3E, RABH1c, RABH1d, RAC3, RAD23C, RAD23D, RAD5, RAD50, RAD51B, RAD51C, RAD52-2, RALFL12, RALFL14, RALFL19, RALFL21, RALFL22, RALFL27, RALFL32,
RALFL34, RAN1, RAN4, RANGAP2, RAP, RAP2.10, Rap2.6L, RAP2.7, RAP74, RAPTOR1, RAPTOR2, RARE1, RAV1, RAV2, RAX2, RBCS1A, RBCS3B, RBE, RBK1, RBL1, RBL10, RBL15, RBL6, RBOH F, RBOHA,
RBOHB, RBOHD, RBP-DR1, RBP31, RBP45A, RBP45B, RBP47A, RBP47C, RCA, RCAR1, RCD1, RCF3, RCI3, RCK, RCN1, RD19, RD21A, RD22, RD26, RDM4, RDR1, RDUF1, RDUF2, RE2, RECA1,
RECA2, RECQ4A, RecQl3, RECQSIM, REF4, REM22, REN1, REP, RER1, RER1B, REV, REV3, RFC1, RFC3, RFI2, RFO1, RFR1, RGA1, RGD3, RGF2, RGF7, RGF8, RGL1, RGL2, RGL3,
RGLG2, RGLG4, RGP1, RGP3, RGS1, RGTA2, RGTB2, RGXT1, RGXT2, RGXT3, RHA1, RHA1A, RHA1B, RHA2A, RHA2B, RHA3A, RHA3B, RHD1, RHD2, RHD4, RHF2A, RHL1, RHL2, RHM1, RHM3,
RHS12, RHS16, RHS17, RHS19, RHS6, RHS8, RIBA3, RIC1, RIC10, RIC2, RIC3, RIC7, RID2, RID3, RIF10, RIN13, RIN3, RIN4, RING, RING1B, RIP1, RIP3, RIP4, RIPK, RK1,
RK2, RK3, RKD2, RKD3, RKD4, RKF1, RKF3, RKL1, RKP, RL2, RLK, RLK1, RLP1, RLP11, RLP12, RLP13, RLP15, RLP16, RLP18, RLP19, RLP2, RLP20, RLP21, RLP22, RLP23,
RLP26, RLP28, RLP30, RLP31, RLP32, RLP33, RLP34, RLP35, RLP36, RLP37, RLP38, RLP4, RLP40, RLP43, RLP46, RLP50, RLP51, RLP52, RLP53, RLP6, RLP7, RLP9, RMA2, RMR1, RMV1,
RNR1, RNR2A, RNS2, RNS3, ROC1, ROC2, ROC5, ROH1, ROP1, ROP2, ROP9, ROPGAP3, ROPGEF1, ROPGEF11, ROPGEF12, ROPGEF14, ROPGEF2, ROPGEF4, ROPGEF6, ROPGEF7, ROPGEF9, ROT3, ROT4, ROXY2, RP2,
RPA1A, RPA2, RPA70B, RPA70D, RPB5E, RPC14, RPF2, RPF3, RPH1, RPK1, RPL21C, RPL23AA, RPL23AB, RPL24, RPL24A, RPL27, RPL34, RPM1, RPN1A, RPN8A, RPP13, RPP27, RPP5, RPS10B, RPS14,
RPS15, rps15ab, rps15ae, RPS2, RPS28, RPS4, RPS5A, RPS6, RPS9, RPSAb, RPT1A, RPT2, RPT2a, RPT3, RPT5B, RR1, RR10, RR12, RR13, RR14, RR18, RR19, RR2, RR20, RR21,
RR24, RR3, RR5, RRA3, RRC1, RRP41, RRP45a, RRS1, RRTF1, RS2Z32, RS2Z33, RS3, RS40, RS41, RSH3, RSH4, RST1, RSY3, RSZ22, RTE1, RTFL1, RTFL11, RTFL15, RTFL18, RTFL4,
RTFL7, RTFL8, RTL1, RTL2, RTL3, RTM2, RTNLB3, RTV1, RUB1, RUG1, RUP1, RUP2, RUS2, RUS4, RUS5, RUS6, RUXF, RVE8, RWA1, RWA3, RWA4, RWP1, RXW8, S6K2, SAB,
SAC3B, SAC3C, SAC51, SAC9, SAD1, SAD2, SADHU7-1, SAE2, SAF1, SAG101, SAG13, SAG20, SAG24, SAG29, SAHH2, SAL1, SAL2, SAM-2, SAMC1, SAMC2, SAMTL, SAP, SAP10, SAP5, SARK,
SAT32, SAUL1, SAUR21, SAUR36, SAUR9, SAY1, SBE2.1, SBE2.2, SBP1, SBP2, SBT3.12, SBT3.3, SBT3.5, SBT4.12, SBT4.13, SC3, SCA3, SCAB1, SCAMP5, SCAR4, SCE1, SCI1, SCL1, SCL13, SCL14,
SCL28, SCL3, SCL30A, SCL33, SCL5, SCL8, SCP2, scpl10, SCPL12, SCPL13, scpl14, SCPL15, scpl18, SCPL19, scpl20, scpl21, scpl25, scpl26, SCPL27, scpl28, SCPL32, scpl33, SCPL34, scpl35, scpl38,
scpl40, SCPL43, scpl44, SCPL45, scpl46, scpl50, SCPL51, SCR, SCRL10, SCRL15, SCRL23, SCRL28, SCRL9, SCY1, SD1-13, SD1-29, SD2-5, SDD1, SDE5, SDG14, SDG16, SDG2, SDG21, SDG29, SDG37,
SDG38, SDG4, SDH1-2, SDH2-1, SDH4, SDH7, SDN1, SDN2, SDP1-LIKE, SDR2, SDR3, SEC, SEC10, SEC14, SEC15A, SEC22, SEC5B, SEC6, SEC8, SECA2, SECE1, SEF, SEH, SEH1H, SEN1,
SEOa, SEP1, SERAT2;1, SERAT2;2, SERK1, SERK2, SERK5, SETH3, SEU, SEX1, SEX4, SFC, SFGH, SFH3, SGA2, SGB1, SGF29a, SGP2, SGR4, SGR5, SGT, SGT1A, SGT1B, SHA, SHD,
SHH2, SHI, SHM2, SHM4, SHM6, SHM7, SHN2, SHN3, SHP1, SHR, SHS1, SHT, SHV2, SHV3, SHW1, SIB2, SIEL, SIGA, SIGC, SIGE, SIP1, SIP1A, SIP2, SIP2;1, SIP3,
SIP4, SIR, SIRB, SIS, SIS3, SIZ1, SK 11, SK13, SK14, SK15, SK19, SK32, SK5, SKB1, SKIP1, SKIP16, SKIP5, sks10, sks11, sks12, sks14, sks15, sks16, sks17, sks3,
sks4, sks5, SKS6, sks7, sks8, sks9, SLAH2, SLAH3, SLD1, SLK3, SLP1, SLY2, SMAP1, smB, SMC2, SmD3, SMG7, SMO2-1, SMT1, SMT2, SNAP33, SNC1, SNC4, SNL1, SNL2,
SNL3, SNL4, SNL5, SNM1, SNOR77, SNRK2-8, SNRK2.3, SNRK2.4, SNRK2.5, SNX2b, SNZ, SOB3, SOB5, SOBER1, SOBIR1, SOFL1, SOFL2, SOG1, SOL1, SOM, SON1, SOS1, SOS2, SOS3, SOT16,
SOT18, SOX, SP1L3, SP1L4, SPA2, SPA3, SPDS3, SPHK2, SPI, SPK1, SPL, SPL1, SPL10, SPL11, SPL12, SPL14, SPL5, SPP, SPP1, SPPA, SPPL4, SPPL5, SPS1F, SPS2, SPT1,
SPT42, SPX1, SQD1, SQD2, SQE3, SQP2, SR1, SR34, SR45a, SRD2, SRF1, SRF2, SRF3, SRF6, SRF8, SRG3, SRO1, SRO2, SRO3, SRO4, SRO5, SRP2, SRPK4, SRR1, SRS,
SRS2, SRS4, SRS6, SRT1, SS2, SS3, SS4, SSI2, SSL3, SSP, SSP4, STH, STI, STL2P, STN7, STN8, STP1, STP11, STP4, STP6, STRS2, STS, STT3A, STY17, STY2,
STZ, SUC1, SUC2, SUC6, SUC9, SUE4, SUF4, SULTR1;2, SULTR1;3, SULTR2;1, SULTR3;1, SULTR3;4, SULTR3;5, SUMM2, SUMO5, SUP, SUR1, SURF1, SUS1, SUS2, SUS3, SUS4, SUS5, SUS6, SUVH2,
SUVH3, SUVH5, SUVH6, SUVR1, SUVR2, SVL1, SVL2, SVR3, SWA1, SWAP70, SWC2, SWEET11, SWEET12, SWEET13, SWEET14, SWEET3, SWEET6, SWEET7, SWI3A, SWI3C, SWN, SWP, SYN1, SYN2, SYN4,
SYNC1, SYP111, SYP112, SYP121, SYP122, SYP123, SYP124, SYP125, SYP131, SYP43, SYP52, SYP71, SYP73, SYP81, SZF1, TADA, TAF15b, TAF2, TAF4, TAF5, TAF6B, TAF7, TAF8, TAFII59, TAG1,
TAO1, TAP38, TAP46, TAPX, TAR1, TAR2, TAS3, TAS3b, TAT3, TBL1, TBL10, TBL11, TBL15, TBL2, TBL21, TBL24, TBL26, TBL28, TBL3, TBL32, TBL33, TBL35, TBL39, TBL4, TBL41,
TBL42, TBL43, TBL45, TBL5, TBL6, TBL7, TBL8, TBL9, TBP1, TCH4, TCP-1, TCP1, TCP11, TCP2, TCP20, TCP24, TCP3, TCP4, TCP5, TCP8, TCX2, TDF1, TDR1, TDX, TED3,
TED4, TEJ, TEL2, TEM1, TES, TET12, TET13, TET14, TET15, TET16, TET3, TET5, TET6, TET7, TFIIS, TFL1, TFL2, TGA1, TGA6, TGA9, TGG1, TGG2, TGG3, TH1, TH7,
TH9, THA2, THE1, THH1, THI2.1, THO1, THO5, THO7, THX, THY-1, THY-2, TI1, TI2, TIC, TIC110, Tic32-IVa, TIF3C2, TIF3H1, TIFY10B, TIFY8, TIL1, TIM, TIM17-1, TIM17-3, TIM23-1,
TIM23-3, TIM44-1, TIM44-2, TIM50, TIM8, TIM9, TIP1;3, TIP2, TIP3;1, TIP4;1, TIR1, TK1b, TKI1, TLP1, TLP11, TLP4, TLP7, TLP9, TMAC2, TMKL1, TMN6, TMN7, TMO6, TMT1, TNO1,
tny, TO2, TOC1, TOC34, TOC64-III, TOC75-III, Toc90, TOM22-I, TOM22-V, TOM3, TOM40, TOP1ALPHA, TOP1BETA, TOPII, TOPP1, TOPP4, TOR, TOZ, TPC1, TPD1, TPK1, TPK4, TPL, TPP, TPP2,
TPPB, TPPD, TPPG, TPPH, TPPJ, TPR1, TPR10, TPR12, TPR13, TPR15, TPR16, TPR2, TPR7, TPR9, TPS04, TPS1, TPS11, TPS2, TPS4, TPS8, TPST, TPX1, TPX2, TRANS11, TRB3,
TRE1, TRFL8, TRFL9, TRI, TRIP-1, TRM11, TRM14, TRM17, TRM18, TRM19, TRM20, TRM21, TRM23, TRM24, TRM25, TRM26, TRM27, TRM28, TRM3, TRM4, TRM5, TRM6, TRM9, TRN2, TRP1,
TRX2, TRX5, TRY, TRZ3, TSB1, TSBtype2, TSD2, TT1, TT10, TT12, TT16, TT2, TT4, TTA1, TTA2, TTL3, TTL4, TTN7, TTN8, TUA4, TUA6, TUB2, TUB5, TUB6, TUB8,
TUB9, Tudor1, TZP, U1.5, U11/U12-31K, U2.2, U2.5, U2B'', U4.2, UAP56a, UBA 2, UBA1A, UBC1, UBC20, UBC25, UBC26, UBC32, UBC33, UBC4, UBC6, UBC9, UBP1, UBP11, UBP12, UBP15,
UBP16, UBP17, UBP1A, UBP1B, UBP23, UBP24, UBP26, UBP3, UBP6, UBP7, UBQ1, UBQ10, UBQ12, UBQ4, UCC2, UCH1, UCH3, UCN, UCNL, UCP2, UCP3, UCP5, UGD2, UGD3, UGE1,
UGE3, UGP1, UGP2, UGP3, UGT71B5, UGT71B8, UGT71C1, UGT71C3, UGT71D1, UGT72E1, UGT72E3, UGT73B2, UGT73B5, UGT73C6, UGT73C7, UGT73D1, UGT74D1, UGT74F1, UGT75B1, UGT76B1, UGT76C1, UGT76D1, UGT76E2, UGT78D1, UGT78D3,
UGT80B1, UGT84A2, UGT84A4, UGT85A1, UGT85A3, UGT85A7, UKL2, UKL4, ULP1A, ULP1D, ULT1, UMAMIT13, UMAMIT14, UMAMIT15, UMAMIT21, UMAMIT24, UMAMIT25, UMAMIT27, UMAMIT3, UMAMIT30, UMAMIT31, UMAMIT35, UMAMIT37, UMAMIT38, UMAMIT39-psi,
UMAMIT44, UMAMIT47, UMAMIT8, UND, UNE1, UNE12, UNE14, UNE17, UNE2, UNE7, UP6, UPF3, UPL4, UPL5, UPL6, UPL7, UPS3, UPS4, UPS5, URE, URED, UREG, URH1, USPL1, UTR2,
UTR3, UTR5, UTR6, UVH3, UVH6, UVI4, UVI4-LIKE, UVR3, UVR8, UXS4, UXS5, UXS6, VAB2, VAD1, VAL3, VAM3, VAMP711, VAMP721, VAMP723, VAMP725, VAMP726, VAMP728, VAP27-1, VAP27-2, VAT1,
VCL1, VCS, VDAC1, VDAC3, VDAC4, VEL1, VEP1, VFB1, VFB2, VGDH2, VGT1, VHA-A, VHA-A2, VHA-E3, VIIIA, VIK, VIM1, VIN3, VIP4, VLN1, VLN2, VLN3, VLN4, VMA10, VOZ1,
VOZ2, VPS15, VPS22, VPS24.1, VPS26A, VPS28-2, VPS34, VPS35A, VPS35B, VPS35C, VPS37-1, VPS45, VPS46.1, VPS46.2, VPS54, VPS60.1, VRN1, VRN5, VSP1, VSR1, VSR3, VSR5, VSR6, VSR7, VTC5,
VTE1, VTE5, WAG1, WAG2, WAK1, WAK2, WAK3, WAK4, WAK5, WAKL10, WAKL2, WAKL3, WAKL4, WAKL5, WAKL6, WAT1, WAVE2, WAVH2, WDR5b, WES1, WIH1, WIH2, WIH3, WIP3, WIP4,
WIP5, WIT1, WLIM2a, WNK10, WNK2, WNK4, WNK9, WOL, WOX1, WOX10, WOX11, WOX12, WOX13, WOX2, WOX4, WPP2, WR3, WRI4, WRKY10, WRKY11, WRKY14, WRKY15, WRKY17, WRKY18, WRKY19,
WRKY22, WRKY23, WRKY24, WRKY25, WRKY26, WRKY27, WRKY28, WRKY29, WRKY3, WRKY30, WRKY31, WRKY33, WRKY35, WRKY38, WRKY4, WRKY40, WRKY41, WRKY42, WRKY46, WRKY47, WRKY48, WRKY49, WRKY50, WRKY51, WRKY53,
WRKY55, WRKY57, WRKY58, WRKY60, WRKY61, WRKY62, WRKY65, WRKY7, WRKY71, WRKY72, WRKY75, WRKY8, WRR4, WSD1, WSIP2, WTF9, WUS, WVD2, XBAT31, XBAT34, XBAT35, XCP1, XDH1, XEG113, XF1,
XGD1, XI-I, XIA, XIB, XID, XIE, XIH, XIJ, XIK, XIP1, XK-2, XLG2, XLG3, XND1, XPB1, XPL1, XRI1, XRN4, XTH12, XTH13, XTH18, XTH2, XTH20, XTH24, XTH26,
XTH28, XTH3, XTH30, XTH31, XTH32, XTH6, XTH7, XTH8, XTR6, XW6, XXT4, XXT5, XYL1, XYP2, Y14, YAK1, YAO, YDA, YKT61, YLMG1-1, YLMG2, YLS5, YLS7, YSL1, YSL3,
YSL4, YSL5, YSL8, YUC1, YUC11, YUC3, YUC4, YUC5, YUC8, YUC9, ZAC, ZAR1, ZAT11, ZAT6, ZAT7, ZCF125, ZCF37, ZDS, ZEU1, ZF1, ZF14, ZF2, ZFHD1, ZFN1, ZFN2,
ZFN3, ZFP1, ZFP3, ZFP8, ZIFL1, ZIP2, ZIP3, ZIP4, ZIP5, ZIP7, ZIP9, ZPR1, ZPR4, ZTL, ZW18, ZW9, ZWI, ZYP1b
